# Ribosome biogenesis in eukaryotes

Organism: Homo sapiens
Source: miEAA, miRPathDB KEGG mature

microRNAs (9):
- hsa-miR-30a-5p
- hsa-miR-6822-3p
- hsa-miR-5006-5p
- hsa-miR-505-3p
- hsa-miR-1203
- hsa-miR-760
- hsa-let-7b-5p
- hsa-miR-1228-5p
- hsa-miR-16-5p
